GO term: S-methyl-5-thioadenosine phosphorylase activity
Species: Saccharomyces cerevisiae S288C
Database: Gene Ontology annotations
Description: Catalysis of the reaction: 5'-methylthioadenosine + phosphate = adenine + 5-methylthio-D-ribose 1-phosphate.
Identifier: GO:0017061
Synonyms: 5'-methylthioadenosine phosphorylase activity
Parent terms: is a purine-nucleoside phosphorylase activity
Aspect: molecular function
Evidence codes: IBA biological aspect of ancestor; IDA direct assay; IEA electronic annotation; IMP mutant phenotype; RCA reviewed computational analysis

Genes annotated directly (1):
- MEU1 (S-methyl-5-thioadenosine phosphorylase): enables, IDA PMID:14506228; IMP PMID:14506228; IEA; IBA; 1 more
